type III transforming growth factor beta receptor binding
Canis lupus familiaris, Gene Ontology annotations

Binding to a type III transforming growth factor beta receptor.

Identifier: GO:0034714
Synonyms: TGF-beta type III binding; transforming growth factor beta receptor type III binding; type IIII TGF-beta binding
Parent terms: is a transforming growth factor beta receptor binding
Aspect: molecular function
Evidence codes: IEA electronic annotation; ISS sequence or structural similarity

Genes annotated directly (3):
- TGFB1 (transforming growth factor beta 1): enables, IEA; ISS
- TGFB3 (transforming growth factor beta 3): enables, IEA
- TGFB2 (transforming growth factor beta 2): enables, IEA
